# protein O-linked glycosylation via fucose

Organism: Canis lupus familiaris
Source: Gene Ontology annotations
Aspect: biological process
Evidence codes: IBA biological aspect of ancestor; IEA electronic annotation

A glycoprotein biosynthetic process starting with the covalent linkage of a fucose via an alpha-glycosidic bond to the oxygen atom of a serine or threonine side chain in a protein, which can be further elongated with the sequential addition of sugar units resulting in the formation of a protein O-linked glycan. This modification typically occurs within specific motifs, such as EGF-like or thrombospondin type-1 repeats.

Genes annotated directly (6):
- FUT2B (fucosyltransferase 2B): involved in, IBA
- FUT8 (fucosyltransferase 8): involved in, IEA
- POFUT2 (protein O-fucosyltransferase 2): involved in, IEA
- POFUT1 (protein O-fucosyltransferase 1): involved in, IEA; IBA
- FUT2 (fucosyltransferase 2): involved in, IBA
- B3GLCT (beta 3-glucosyltransferase): involved in, IEA

Identifier: GO:0036066
Parent terms: is a protein O-linked glycosylation
